# positive regulation of nuclear-transcribed mRNA catabolic process, nonsense-mediated decay

Organism: Danio rerio
Source: Gene Ontology annotations
Aspect: biological process
Evidence codes: IMP mutant phenotype

Any process that activates or increases the frequency, rate or extent of nuclear-transcribed mRNA catabolic process, nonsense-mediated decay.

Genes annotated directly (1):
- upf1 (UPF1 RNA helicase and ATPase): acts upstream of or within positive effect, IMP PMID:32571908

Identifier: GO:2000624
Synonyms: positive regulation of mRNA breakdown, nonsense-mediated decay; positive regulation of mRNA catabolic process, nonsense-mediated; positive regulation of mRNA catabolism, nonsense-mediated; positive regulation of mRNA degradation, nonsense-mediated decay; positive regulation of nonsense-mediated mRNA decay; positive regulation of nuclear mRNA catabolic process, nonsense-mediated decay
Parent terms: is a positive regulation of mRNA catabolic process; is a regulation of nuclear-transcribed mRNA catabolic process, nonsense-mediated decay
Regulates: positively regulates nuclear-transcribed mRNA catabolic process, nonsense-mediated decay
